Organism: Mus musculus
Source: miEAA, miRWalk GO mature

microRNAs (44):
- mmu-let-7b-5p
- mmu-miR-124-3p
- mmu-miR-125b-5p
- mmu-miR-126a-3p
- mmu-miR-126a-5p
- mmu-miR-136-5p
- mmu-miR-141-3p
- mmu-miR-15a-5p
- mmu-miR-17-5p
- mmu-miR-181a-5p
- mmu-miR-18a-5p
- mmu-miR-192-5p
- mmu-miR-199a-3p
- mmu-miR-19b-3p
- mmu-miR-200a-3p
- mmu-miR-200b-3p
- mmu-miR-200c-3p
- mmu-miR-205-5p
- mmu-miR-20a-5p
- mmu-miR-214-3p
- mmu-miR-215-5p
- mmu-miR-216a-5p
- mmu-miR-217-5p
- mmu-miR-21a-5p
- mmu-miR-26a-5p
- mmu-miR-27a-3p
- mmu-miR-27b-3p
- mmu-miR-297a-5p
- mmu-miR-301b-3p
- mmu-miR-30a-3p
- mmu-miR-30c-5p
- mmu-miR-324-3p
- mmu-miR-324-5p
- mmu-miR-326-3p
- mmu-miR-34b-5p
- mmu-miR-362-5p
- mmu-miR-425-5p
- mmu-miR-429-3p
- mmu-miR-451a
- mmu-miR-466h-5p
- mmu-miR-486a-5p
- mmu-miR-758-3p
- mmu-miR-7b-5p
- mmu-miR-9-5p

microRNA set: GO0007417 central nervous system development
